# HFE-transferrin receptor complex

Organism: Homo sapiens
Source: Harmonizome dataset GO Cellular Component Annotations 2023
Set type: cellular component
Association: gene-cellular component associations from curated gene annotations
Measurement: association by literature curation

Genes (8):
B2M, BMPR1A, BMPR1B, F3, HFE, HJV, TFR2, TFRC

Link: http://amigo.geneontology.org/amigo/term/GO:1990712
